Organism: Mus musculus
Source: Alliance of Genome Resources disease annotations
Evidence codes: IEA electronic annotation; TAS traceable author statement

Associated genes (6):
- Clpp (caseinolytic mitochondrial matrix peptidase proteolytic subunit): implicated, TAS (Clpp<Gt(IST13563G11)Tigm>) PMID:23851121; TAS (Clpp<Gt(IST11134F10)Tigm>) PMID:23851121 | implicated via orthology, IEA based on CLPP (Hsa)
- Hars1 (histidyl-tRNA synthetase 1): implicated via orthology, IEA based on hars-1 (Cel)
- Hars2 (histidyl-tRNA synthetase 2): implicated via orthology, IEA based on hars-1 (Cel)
- Hsd17b4 (hydroxysteroid (17-beta) dehydrogenase 4): implicated via orthology, IEA based on HSD17B4 (Hsa)
- Lars2 (leucyl-tRNA synthetase, mitochondrial): implicated via orthology, IEA based on LARS2 (Hsa), NAM2 (Sce), lars-2 (Cel)
- Twnk (twinkle mtDNA helicase): implicated via orthology, IEA based on TWNK (Hsa)

Further genes annotated to more specific terms (2):
- Eral1 (Era like 12S mitochondrial rRNA chaperone 1)
- Dap3 (death associated protein 3)

Disease: Perrault syndrome
A syndrome that is characterized by sensorineural hearing loss and ovarian failure.
Identifier: DOID:0050857
Parent terms: is a autosomal recessive disease; is a gonadal dysgenesis; is a syndrome; is a Deafness
Child terms with annotated genes: Perrault syndrome 7 (1); Perrault syndrome 2 (1); Perrault syndrome 6 (1)
